Organism: Rattus norvegicus
Source: Rat Genome Database Pathway Ontology annotations
Evidence codes: IMP mutant phenotype; ISO sequence orthology

Genes annotated directly (6):
- Map2k5 (mitogen activated protein kinase kinase 5): IMP PMID:15631999; ISO PMID:16376520
- Map3k2 (mitogen activated protein kinase kinase kinase 2): ISO PMID:16376520
- Map3k3 (mitogen activated protein kinase kinase kinase 3): ISO PMID:16376520
- Mapk7 (mitogen-activated protein kinase 7): IMP PMID:11782488; ISO PMID:16376520
- Sh2d2a (SH2 domain containing 2A): ISO PMID:16376520
- Wnk1 (WNK lysine deficient protein kinase 1): ISO PMID:16376520

Pathway: Erk5 MAPK signaling pathway
The Erk5 pathway, also known as the big MAP kinase, is activated by various stresses but not by inflammatory cytokines. In HeLa and PC12 cells, the pathway can be activated by growth factors.
Identifier: PW:0000603
Parent terms: is a mitogen activated protein kinase signaling pathway
Child terms with annotated genes: altered Erk5 MAPK signaling pathway (2)
